Organism: Caenorhabditis elegans
Source: Alliance of Genome Resources curated wild-type expression

Genes expressed here (25):
- inx-13 (Innexin): (Nematoda Life Stage, in situ reporter) PMID:19621339
- hlh-29 (BHLH domain-containing protein): (Nematoda Life Stage, in situ reporter) PMID:17258327
- nsy-7 (Transcription factor nsy-7): (Nematoda Life Stage, in situ reporter) PMID:19204119
- ant-1.4 (ADP/ATP translocase): (Nematoda Life Stage, in situ reporter) PMID:18498090
- nas-31 (Zinc metalloproteinase nas-31): (Nematoda Life Stage, in situ reporter) PMID:20109220
- inx-12 (Innexin-12): (Nematoda Life Stage, in situ reporter) PMID:19621339
- clh-1 (CBS domain-containing protein): (Nematoda Life Stage, in situ reporter) PMID:26674864
- grl-28 (Ground-like domain-containing protein): (Nematoda Life Stage, in situ reporter) PMID:17076889
- unc-73 (CRAL-TRIO domain-containing protein;DH domain-containing protein;Rho guanine nucleotide exchange factor 26;Triple functional domain protein): (Nematoda Life Stage, in situ reporter) PMID:9529254
- toh-1 (Zinc metalloproteinase nas-26): (Nematoda Life Stage, in situ reporter) PMID:20109220
- dab-1 (PID domain-containing protein): (Nematoda Life Stage, in situ reporter) PMID:14630941
- nas-11 (Zinc metalloproteinase nas-11): (Nematoda Life Stage, in situ reporter) PMID:20109220
- inx-5 (Innexin-5): (Nematoda Life Stage, in situ reporter) PMID:19621339
- ztf-16 (Zinc finger protein ztf-16): (Nematoda Life Stage, in situ reporter) PMID:22298710
- pst-1 (Adenosine 3'-phospho 5'-phosphosulfate transporter 1): (Nematoda Life Stage, in situ reporter) PMID:20529843
- spig-11 (DUF19 domain-containing protein): (Nematoda Life Stage, in situ reporter) PMID:18701922
- unc-71 (Disintegrin and metalloproteinase domain-containing protein unc-71): (Nematoda Life Stage, immunohistochemistry) PMID:8970152
- acd-1 (DEgenerin Like): (Nematoda Life Stage, in situ reporter) PMID:18701922
- daf-6 (SSD domain-containing protein): (Nematoda Life Stage, in situ reporter) PMID:15935778
- rig-3 (Neuronal immunoglobulin domain-containing protein rig-3): (Nematoda Life Stage, in situ reporter) PMID:19341471
- dpy-31 (Zinc metalloproteinase dpy-31): (Nematoda Life Stage, in situ reporter) PMID:20109220
- srh-270 (Serpentine Receptor, class H): (Nematoda Life Stage, in situ reporter) PMID:29293491
- pezo-1 (Piezo-type mechanosensitive ion channel component 1): (Nematoda Life Stage, in situ reporter) PMID:35100363
- pps-1 (Sulfate adenylyltransferase): (Nematoda Life Stage, in situ reporter) PMID:16497669
- ced-7 (ABC transporter ced-7;ABC transporter domain-containing protein): (Nematoda Life Stage, immunohistochemistry) PMID:9635425

Structure: AMshL
Embryonic cell of pedigree ABplaapaapp, amphid sheath cell, left.
Identifier: WBbt:0003935
Synonyms: ABplaapaapp
Parent terms: is a amphid sheath cell; is a embryonic cell; part of amphid left sensillum
